Organism: Mus musculus
Source: miEAA, NPInter mature

microRNAs (5):
mmu-miR-335-3p, mmu-miR-466d-3p, mmu-miR-6240, mmu-miR-770-3p, mmu-miR-466k

microRNA set: Trpc4ap
